microRNA set: FNDC3B
Species: Homo sapiens
Database: miEAA, miRTarBase mature

microRNAs (86):
- hsa-miR-6799-5p
- hsa-miR-16-5p
- hsa-miR-6851-5p
- hsa-miR-32-5p
- hsa-miR-3689b-3p
- hsa-miR-383-3p
- hsa-miR-124-3p
- hsa-miR-495-3p
- hsa-miR-455-3p
- hsa-miR-6788-5p
- hsa-miR-342-3p
- hsa-miR-143-3p
- hsa-miR-4706
- hsa-miR-26b-5p
- hsa-miR-6874-5p
- hsa-miR-888-5p
- hsa-miR-3122
- hsa-miR-940
- hsa-miR-7977
- hsa-miR-6513-5p
- hsa-miR-450a-1-3p
- hsa-miR-4466
- hsa-miR-5197-5p
- hsa-miR-30a-5p
- hsa-miR-3689d
- hsa-miR-6846-5p
- hsa-miR-6808-5p
- hsa-miR-616-5p
- hsa-miR-4749-5p
- hsa-miR-6848-5p
- hsa-miR-9-3p
- hsa-miR-6835-3p
- hsa-miR-3689c
- hsa-miR-1228-3p
- hsa-miR-218-5p
- hsa-miR-181d-5p
- hsa-miR-3145-5p
- hsa-miR-25-3p
- hsa-miR-4633-3p
- hsa-miR-1827
- hsa-miR-6134
- hsa-miR-6880-5p
- hsa-miR-6499-3p
- hsa-miR-4722-5p
- hsa-miR-30c-2-3p
- hsa-miR-451b
- hsa-miR-215-5p
- hsa-miR-6893-5p
- hsa-miR-4649-3p
- hsa-miR-675-5p
- hsa-miR-3622b-5p
- hsa-miR-378a-3p
- hsa-miR-1247-3p
- hsa-miR-4283
- hsa-miR-4437
- hsa-miR-4768-3p
- hsa-miR-3689a-3p
- hsa-miR-181a-5p
- hsa-miR-92a-3p
- hsa-miR-335-5p
- hsa-miR-181b-5p
- hsa-miR-4327
- hsa-miR-887-5p
- hsa-miR-98-5p
- hsa-miR-30c-1-3p
- hsa-miR-373-5p
- hsa-miR-4422
- hsa-miR-371b-5p
- hsa-miR-744-5p
- hsa-miR-4284
- hsa-miR-181c-5p
- hsa-miR-6779-5p
- hsa-miR-1-3p
- hsa-miR-3913-5p
- hsa-miR-30b-3p
- hsa-miR-155-5p
- hsa-miR-4696
- hsa-miR-92b-3p
- hsa-miR-6500-5p
- hsa-miR-6501-3p
- hsa-miR-5688
- hsa-miR-6780a-5p
- hsa-miR-192-5p
- hsa-miR-1273h-5p
- hsa-miR-6516-5p
- hsa-miR-4432
